Organism: Homo sapiens
Source: Enrichr library Azimuth Cell Types 2021
Set type: marker genes of a cell type
Resource: https://azimuth.hubmapconsortium.org/

Genes (10):
- MEPE (matrix extracellular phosphoglycoprotein)
- POSTN (periostin)
- GPR149 (G protein-coupled receptor 149)
- EPHA3 (EPH receptor A3)
- ADAMTS20 (ADAM metallopeptidase with thrombospondin type 1 motif 20)
- PLEKHG1 (pleckstrin homology and RhoGEF domain containing G1)
- PVALB (parvalbumin)
- HHIPL1 (HHIP like 1)
- TAC1 (tachykinin precursor 1)
- POU6F2 (POU class 6 homeobox 2)

Set: PVALB+ HHIPL1+ Layer 2-5 GABAergic Neuron CL0000617
